GO term: fatty acyl-[ACP] hydrolase activity
Species: Macaca mulatta
Database: Gene Ontology annotations
Description: Catalysis of the reaction: a fatty acyl-[ACP] + H2O = a fatty acid + H+ + holo-[acyl-carrier protein].
Identifier: GO:0016297
Synonyms: acyl-[acyl-carrier protein] hydrolase activity; acyl-[acyl-carrier-protein] hydrolase activity; acyl-ACP hydrolase activity; acyl-ACP thioesterase activity
Parent terms: is a thiolester hydrolase activity
Aspect: molecular function
Evidence codes: IEA electronic annotation

Genes annotated directly: enables, IEA (4):
F7GAY0, FASN, OLAH, LOC697753
